Gene set: Tumor Progression
Species: Homo sapiens
Database: Enrichr library DisGeNET
Set type: genes associated with a disease
Resource: https://www.disgenet.org

Genes (2089):
IFITM1 ATF2 GRN GAST KRT13 SLC16A4 RSRC2 ARHGAP31 CRYM PIWIL4 MMP24 EDNRB NRDC PTBP1 FZD10 CHIC2 TSPAN7 OSR1 BRCA1 CXCR6 DKK1 RRAS2 BIRC5 INHBA RGCC
RGS17 LAMA4 EFNA5 SALL4 ZACN BLID ADCY10 AKIP1 MIR98 HRAS IFI27 SOX2 IRS2 IRS1 RASA1 IL1RN ATM PTN ATAD2 GSDMB BCL2L1 RARB EPCAM MAD1L1 CANX
WASF3 TGFB2 PPP1R1A SOS1 TBCC PRSS1 KIF3C GNE TBC1D9 IL18 PDCD4 UNC5C NPM1 PRNP FAS STRN4 CLDN2 CDH2 FOSL1 CYP27B1 TLE1 EPO PDLIM7 TCF4 ITGB4
NLRC3 MSLN LGMN GAPDH CYTOR DGKA SPAG11B TMPRSS6 FOLH1B FGF1 SFRP2 LRPPRC KCNH5 AKT2 RGS6 TNFAIP8 SDF4 DNER GPR42 PART1 APC IAPP XAGE1B STK39 BLCAP
ARHGAP35 BUB1B ERBB2 ING1 MIR212 CYP1B1 GJA1 AGK NGFR HK1 MMP7 NOS1 FOXJ1 PXMP4 FERMT2 PLCB4 PMF1 STIP1 CEACAM5 RIMS2 CYP24A1 SMYD2 AGFG1 RETN MAP4K5
CRP ABL1 OPRM1 LOXL2 INHA SRF APRT PSMD4 CEBPA MSN AIMP2 NFATC2 LBX1 NOP16 PKM BGN IL19 MGAT5 RB1 MMRN1 MALT1 ICAM1 ALOX5 IL37 MIR944
CTSB ADGRG1 SH2B1 CFAP45 EFNB2 CRY1 CTPP PROX1 AXL RGS4 SPAG5 TIMELESS TBK1 VHL HDAC6 CAV1 MIR495 TNFAIP2 HSP90AA2P PLAC8 FOXO3 ACAD8 CHEK2 IL22 SOX6
NOG CCL3 ITLN1 EPC1 RECK F11R TP53 SNHG16 BCL9 FEN1 SHCBP1 MSR1 GRM1 AGAP2 TRPC5 PKLR ARNT IL18BP SLC16A3 POU2F1 TSC2 CXADR PAQR3 MAP2K3 GRIA3
PGK1 HIF1A FAM215A NTS TFF3 EFNA1 OGFR LLGL2 KPNA2 FEZF1 RMDN1 DCTN6 GADL1 DERL1 CCDC88A SEMG1 IBSP ANGPTL4 CPEB4 ADAM10 RACGAP1 SKP2 MIR217 MIR148B CAPZB
PTGER2 ELK1 GRHL3 MT-CO2 RUNX2 ERCC2 LIMK1 KDM6B ERN1 RAB27A PLXND1 FCGR3A B4GALNT1 NSUN5 RAB31 PAX6 NUAK2 GSK3B IL2RA PRKAA1 FOXP3 KRAS CBR1 TCF7 MAP2K7
MMP14 MFGE8 FLT4 TSPAN1 CEACAM6 APAF1 CYP2D6 LIMD2 CD151 PKP3 MIR27A BMP6 ARHGEF5 NRCAM FLI1 DDX3X GATA3 MIR320A SSTR2 SP1 LOX DEFA1B RPL22L1 NF1 MIR135B
CYFIP2 DSPP RAB40B PRDM2 PTPN6 UGT2B17 RAB13 TRA2A DRD2 HIPK2 KMT2B MMP15 GNA13 NOP2 TERF2IP RRM2B THBS2 CLDN7 IARS1 SEMA6B CD68 AQP3 CASP3 SLC67A1 CFL1
GLI1 CHAF1B UBE2M REL IKBKE ANIB1 JAK2 NRP1 S100B RAF1 DNMT3A DLG5 BCL9L NEFH NCOA3 XAF1 IL10 DUSP1 FBLN1 AP2A1 DLEU2 MIR423 CDC6 NPEPPS SAA1
NCOA2 FOXC1 MICAL2 MRE11 FSTL1 EGR1 PPP1R10 XIAP NT5E PREX1 CES2 MCHR1 GRPR MOK FBXW7 MACROH2A2 CARD10 HSPB3 DDX5 EI24 MIR199A1 NRP2 MYB PSMD9 COPS8
TMED7 ETV4 KISS1R UCHL1 ANGPT2 ERBB4 SYBU RUNX1 EIF4A1 MAGEA11 RECQL THBS3 PLXNA4 STIM1 PWAR1 FCGR2B CD28 TNXB HPSE CCR4 PHLPP2 GCNT7 LXN TACSTD2 BCL2
HBP1 GINS2 CD24 HMGB4 SMARCC1 NCR3LG1 LTB NFATC1 KLRC4-KLRK1 NAA25 ELANE ITGA2 MIR675 S100A14 GABARAPL2 CYP2R1 OPN1LW ABCC4 BAP1 DNAJC27 PPP2R1A VMP1 MIR10B IL17D GUSB
PIM1 WNT7B WRAP53 VPS4B NXT1 GKN2 TOPBP1 TNFSF11 CLDN3 ATF3 RGS16 LIAT1 UBR5 CD44 BBC3 SELE C5AR1 MIR17 GLYATL1 CDK5RAP3 PA2G4 ABCB1 MTA1 SIX1 RET
TLR4 VDAC1 CXCL9 MIR133B STK11 GPI LGALS3BP CLDN1 NQO1 PLAU ANG ADRA1A ARHGDIB SERPINA1 CTCF IL31RA LGALS7 IER2 EHF E2F4 MMP25 EIF4E2 BSG LRP1 MIR30E
PIK3CB XBP1 FER1L4 MRTFA CXCL14 LAMA2 CXCL6 MIR106A MTOR LPAR1 BHLHE23 ST14 TFAP2A HNRNPA1 TXN SFRP1 JUNB MIR22 P2RY1 EEF1A2 WIF1 DGCR8 SETD2 CEACAM3 LMNA
MIR210 TSPAN12 CNNM4 CBX7 THEM4 FDPS BRD4 IFNG HEIH JUN TPM3 MIR205 KITLG EIF5A2 GDE1 GFI1 RBP1 MDM2 TAX1BP3 P2RX4 MIR222 RHEBP1 NOX1 WNT3 GPX3
PTOV1 AJAP1 MIR199B XRCC6 SPARC MIR20A ARHGAP24 MMP21 MICA GABARAP ITPKB MIR545 GPNMB SNCG EFNA2 PHLPP1 SLC52A2 MIR195 ITGAV MIR509-3 ABI3 GPRC5A MYOD1 GAB2 MIR193B
ADAM23 SMG1 NUCB2 PTK6 CALD1 SEMA3A TACR1 STAT1 MEN1 CXCR4 PXN MED1 CCKBR GOLPH3 HMGA1 TBL1XR1 BMP7 SDC1 HSPG2 CDX2 SMAD5 STX1A ASAH1 NPNT SLC5A5
HLA-G HTC2 LRP6 P2RX5 MAP2 PCNA NOX4 ERBIN PRSS23 ITGB1 PEBP1 VNN1 STAP2 NOTCH1 CDKN2A TAM SOX7 HOXC6 HYAL1 HDAC2 MYO5A CDK16 BTF3P11 BCL11B IGF1R
COP1 NEU3 AGO1 CUX1 ZKSCAN3 CKB CDCA2 PGPEP1 F3 MIR199A2 FOXL2 MIR122 GUK1 ANGPTL2 YES1 ECT2 MIR192 IQGAP1 PTGES HSPH1 SSBP1 FYN PTPA EIF6 RWDD3
LPCAT1 GABARAPL1 ANXA10 ADH1A GLI2 FGF9 KRT20 BIRC2 PCSK6 GMDS FKTN SATB2 RPS6KA1 SFTPA1 MALAT1 NR5A2 RAB25 HAS1 COMMD3-BMI1 SLC2A1 LAMP3 COL11A1 PDGFA DCN IL4R
MFAP5 PTPN11 ING2 TLR3 CKAP4 MARCO CTSK TMPRSS4 HMGA2 PTPN13 PIGR NR4A2 BRCA3 SERPINF1 NFKB1 CHGA TFDP1 CD276 KRT8 MITF CST3 RXRA LGALS16 HPP1 MIR127
PSG2 ITGB2 HLA-A ST8SIA2 MACROH2A1 SNAI1 BECN2 PTENP1 PTP4A3 NCRUPAR FGR PSC CSPG4 RAG2 PER1 PTTG1 IL33 RRP1B SSTR4 NHERF2 FLOT2 SAA@ DSC3 BACE2 RAB3D
HNRNPK REG4 DIAPH3 IMMT IL6 SOCS2 PADI2 SPAM1 ADAMTS4 YY1AP1 PLD1 LIN28A CAVIN3 JAK1 MIR204 MIR107 SGK1 EPHA7 AHSA1 SPINK1 NFE2L2 SLC9A1 FXN LRIT1 GCLM
RALBP1 CHST11 PPARG TSPO PTCH2 NOTCH3 RBL2 KRT19 ADAM15 NTRK1 OPTN MCTS1 CLIC3 BRS3 HOXA5 MIR130B NOTCH4 CEBPD TRIM25 MRGPRX4 ARRB2 PTEN FGF19 ATOH8 ALCAM
BIN1 CXCR3 TPI1 BRMS1 ANXA3 CSTA AFAP1-AS1 MIR145 TGFBR3 TRIM33 PTH NELL1 MAP2K1 APPL1 WWC1 RASSF1 EGF IL13 MIR30A FER HLA-DRB1 TMEM238L CCL5 HSPA4 VN1R17P
PLK3 REN GPX1 RASA2 DEFA1 PTCH1 ALDH1A1 CCR6 GJA8 ELF1 MIR148A AKR1B1 HLA-C ADAMTS1 G3BP1 PIWIL2 SLC3A2 THBS1 OCA2 MSH2 LEP MIEN1 MAZ TREM1 EFEMP1
FRMD5 TNFSF13B AR RUNX3 ACKR3 AZGP1 ANKRD30A TOB1 ING4 TCHP MLLT11 HNF4A LGALS1 CRYZL1 TAF4B IL11RA DCC S100A8 HMGB1 TSG101 NR3C2 PAK4 VTA1 LCN2 ZNF217
CHD1L VIP MIR34A GDNF SLC22A4 CTBP2 ARHGEF28 S100A2 TRIM24 PRSS3 HSF2 ADM2 FOXF2 HOXB9 MMP19 CASR CENPW LIMD1 RAP1A CHKA KLF5 RAB27B MIR582 MARK2 PRUNE1
KHDRBS1 HSPA14 CCN5 ARHGAP21 ESR1 CTDSPL PCGF2 WWOX EIF5A EPHA6 ENO1 ETS1 MMP16 ARG2 CYP4Z1 SLC16A1 BUB1 XAGE1A RABGEF1 HPGDS NR2F2 FUT8 NAP1L1 IL32 SOCS1
PNO1 ELAVL3 NEK1 GPC5 TMED7-TICAM2 SERPINB5 ID4 SCFD2 CTSL IRF8 DPM3 SCGB1A1 PMAIP1 SUSD4 NSD2 PDK1 IGFBP7 JUND TRPA1 IGFBP3 F2RL1 PEAK1 RAP1GAP CXCR2 NANOG
FHIT CEACAM1 CDKN1C STMN1 AURKA PHF1 CD53 CHI3L1 PIK3CG ATF4 CYSLTR2 PSME3 LSAMP MIR106B PML IP6K1 CDH6 CPM SEL1L PITX2 HAS2 CXCR1 FBXO11 ADGRE5 IGFBP2
CALR ERBB3 HIC1 VCAN XPC PSAT1 BECN1 CIAPIN1 RAB11A DAG1 MCL1 WHRN MMP26 ALPI EWSR1 SERPINE1 RNF19A TUG1 RDX RPS6KA2 CD9 RFX6 PRX YY1 PAG1
ELF5 ANP32B HM13 CD63 LPIN1 GMNN NMU EPHA1 MINK1 CIB1 NTRK2 LMO2 ROCK2 DIO3 ARID1A MAD2L1 S100A7 PCBP4 ERCC4 RGS5 MACC1 PLG TSPAN8 CRKL GADD45G
MIR15A LRRN1 SEMA4D TTF1 MMP12 PARP1 PGR CCDC80 GFAP RAD51 KL SLC22A17 CDKN2B MYD88 HK2 PTHLH RBM8A STAT5A COX8A CLU HBEGF CADM1 MXD1 PLAGL1 TMEM43
WNK1 YBX1 MIR661 LGR5 IGFBP4 H2AX TRBV20OR9-2 SEMA3C PAX5 URGCP GRP ITGA9 MMP23B JAG2 OCLN FBXO45 PPP1R13L PRP4K ANGPT1 FGF2 ETS2 PPIG CMTM3 TGFB1 SKI
PDIK1L RELA RMC1 CEP55 MAP3K3 SNORD138 KRT18 RAC2 MIR150 MIR191 CABLES1 IL31 RPS6KA3 HMOX1 CAV2 MERTK CXCL1 FBXO8 MAPK14 IL16 SOX5 RTRAF FZD4 EIF4E CD58
KIF14 CHRNB4 CCL2 AKAP12 EMB LGALS3 FGFR2 CREB3 MUL1 APEX1 BCL2A1 MIR372 PIK3CD MIR142 PRTN3 NCOA1 ASF1A ATR OLFM4 KIF18A TRIM29 DDX53 MMP1 DOC2A TYMS
GAS6 SMAD4 SRSF3 IL1B G6PD TRPV6 EIF4A2 CEMIP SCAF11 TMBIM6 GATA4 ELAVL1 ABCG2 RACK1 HSPB1 VIM GRB2 MIR200A SUZ12 STS DRG1 DNMT1 CCN4 AMD1P2 GRB7
LDHA AGT NOS3 ENTPD2 PSAP AICDA BAX MAPK1 TFPI GPR55 DICER1 ATP5PF FFAR4 CTNND1 METAP2 BRCA2 HOXB7 HYAL2 MSI1 CD47 CD200 SMAD2 SACM1L SIRT2 IL24
MIR200B CDX1 IGF2 PPARD FMNL1 GPR151 TIAM1 ATAD3B FXYD5 DLL1 LNX1 MUC4 RAPH1 SHH CALM2 LIN28B CXCL10 TLR5 MUC16 IL17A WEE1 MICB UHRF1 MMP2 DAP
EZR AFP SERPINH1 EGFL7 SOD1 GHRH ESRRA MIR630 HGF CDKN3 MBD2 PPP4C TGM2 UBE3A RAN GIPC1 DHH ZNF395 RPL15 CXCL12 POFUT1 IL6R PTPN12 PDGFRA VEGFA
PIGU GNA12 S100A9 FXR1 MAPRE1 BCAM NR1I2 MTSS1 INPP4B DPYD BDNF TFAP2C BRD8 FOXM1 OXER1 BANP CTLA4 TGFBR1 SLPI PIWIL1 THOC1 SPSB1 MRGPRX1 DNAJB1 TICAM2
KLRK1 NELL2 TAGLN TNC EDNRA LGALS13 HAS3 ZNF654 MAP2K2 DLX2 FZD7 TUBB3 ABI1 MXI1 AKT1 AKT1S1 RNF41 CST6 MIR126 STAT5B GH1 EPS8 STOM TRIM28 CSNK1A1
CENPF MALINC1 SMAGP GCLC PPP1R17 L1CAM SNHG7 TIGIT PPP1R1B PDPN TP53BP1 WNT5A CA9 PHF6 TYR SYTL2 MIR224 PRRX1 AURKB KEAP1 EFNB1 RNASE3 PIK3R3 BHLHE40 P4HB
MIR506 TFRC PRAP1 BRAF PRSS58 MUC17 MIR132 LMO4 P2RX7 HLA-E S100A1 RMDN3 SOCS3 CSK TAF1 EPHA10 OTUB1 TESC CHUK CNOT7 FUT1 SOST HOXA10 FUT4 ADIPOQ
IRF1 TNK2 SPHK1 TLR9 PROS1 RPS19 MIR362 GNAI2 EPOR SELENBP1 AMFR PLB1 STOML2 KLK6 FOSB UGT2B15 NEK2 KCNJ3 GCNT1 PDGFC S100A12 PPP2CA MIR187 CRISP2 BEST1
KAT5 ADM S100A11 ZG16B IL4 ZEB1 RAC1 VEGFB TIMP1 NOP53 CALM3 CHAF1A ROCK1 TNIK ILRUN MT-ND4L NR4A1 PINX1 ITGAM GZMB ACVRL1 PLEK MIR99A CASP14 SMAD3
AP1S2 MIR375 SPARCL1 KDM3A RAB34 RPE65 LMX1B MIR182 S100A6 HNF1A MIR100 TLCD3A CLOCK ITGA5 PPFIBP1 MIR517A LINC00328 FAP MGMT LMTK3 TGFBI ILK GAB1 TNFRSF11B CDH11
SRC DCUN1D1 KCNH2 CDC7 ERP29 APC2 CD163 NUAK1 MIR23A ZFP36 SPRY4-IT1 KIT P4HA1 SLC5A8 FOXQ1 LGR6 MDC1 AD12 CDK2 IL1A KDM2B PPL PLA2G4A IFNA1 BNIP3
LY9 MLH1 MIR494 MB CREB3L1 FGFR1 EIF4B FST PDGFD SPZ1 ADAM12 CPOX MIR542 AGER TLR7 ANXA1 KDM7A P2RX6 ENTPD5 GABPA HAVCR1 PSCA CETN1 IL11 DMP1
CALCA OCM FLOT1 SMARCA1 PTK7 DLX4 ADAM17 DKK4 IMP3 A4GNT PIK3CA PHF21B SCAI GATA6 ISG20 PLCG1 HSPA1L SEMA6A MET MIR17HG CCND1 DAB2IP SOSTDC1 CDKN1B PDXP
WT1 HNRNPU TLL1 TERC NTN1 FANCF APOA1 PROK1 AGTR1 LEPR EPHA2 MTBP ESR2 SESN2 MIR761 RAB8A MST1 FCGR3B UVRAG ANKRD36B PTGS2 SPHK2 MIR125A EPHB4 MIR655
RHOBTB3 BCYRN1 HMMR IL6ST ZC3H12D ARHGAP1 MIA3 HDAC7 GORASP1 FN1 MIR149 ANGPTL1 PLAUR CLCA2 CIB2 MYC CTSH GREM1 RBBP8 DAB2 MIR21 MIR296 TIGAR CD74 EDN3
XRCC1 TRIM59 ERG ST3GAL1 CDC25A SET HNRNPA2B1 F2R CXCL8 OGG1 SPINT1 KCNH4 SERBP1 SPON2 MDM4 EGFR EPAS1 DMD BARD1 ZMYND10 MIR193A CUL4A MST1R MIR33A FGD1
TMEFF2 MIR429 FOXC2 CARD16 PRMT1 HTT PIN1 CD40 FLII SSX4 SIRT1 SAI1 CRHR2 TERF1 NOS2 PLXNB1 ZNF367 CPE MIR383 PCLAF SIAH1 PEG3 AMBP DLC1 MMP11
WNT1 FOXP1 FOS DCAF6 TNFRSF14 TMSB4X PRR11 FGFR3 NME1 MIR223 HTATIP2 ADRA2B F2RL3 DNAAF1 CPEB1 MIR214 CISH PPP1R7 PRKN OTX2 FANCC TMPRSS3 MIR143 SAGE1 USF2
TNFRSF11A EPHB2 VAV3 PELP1 MIR613 MBD4 KMT2A CCR9 NTNG1 LINC01194 MRC1 LOXL4 MMP9 TNFRSF1A MTA3 ARSA IDH2 HEXIM1 RBX1 SRY UBE2C MCM2 B4GALT3 TARBP2 MAP4K4
AHR FAIM2 EDIL3 MIR216A AGR2 FABP7 MIB1 LAMC1 TP63 PROK2 LAMC2 GNAS LPAR3 AZIN2 SFTPA2 ARHGEF2 RCE1 UBIAD1 MDK PBK CD59 MIR221 CBR3-AS1 PPP1R9B RASGRF1
CLDN4 ACE MIR203A CALM1 MGP GUCY2C DDR1 FUS RNF5 CSF1 HPN RBP2 TUSC8 GNB4 NGF ODC1 VEPH1 VEGFD VTCN1 PSMB6 VCAM1 LPA MIR370 KLF8 SMAD7
LARP1 ULBP1 YEATS4 OPA1 COX5A MAX MIR23B ALPK2 PRSS2 DNAJB1P1 FERMT1 IDH1 PLK2 PODXL USP22 DAPK1 NR1H2 BMP2 PROM1 TRPM8 ANXA2 KIFC1 NUCLEOLIN TWIST1 CCN6
PDGFRB CDH13 KLF17 DIABLO MIR424 IGSF1 EIF4EBP1 FOLR1 TLR2 TRPM7 BMI1 PTRH2 RPSA SPAG11A PRDX6 DIRAS3 GAL ADORA2B CDH17 NKX2-1 SPAG9 SDC2 P2RX3 AMOT MCM5
RBMS3 SOX3 MIR451A SOX17 PRDX5 TP73 CTNNB1 MTDH FMNL2 GSTT1 TCF21 PGF NCAM1 ETV5 LONP1 PAM VDR PTK2B MIR29A RGS1 GEMIN2 AREG SLC22A1 GPBAR1 ALK
CDKN1A PRSS55 TIMP3 EIF3A CXCL5 KCNA5 HPGD PRKAB1 BTBD7 RPS6KB1 TBX1 IRF7 C1QBP UBE2N KCNH8 SATB1 MIR137 ST6GALNAC4 LPAR2 PTGDS CHL1 RMDN2 LYPD5 SMARCA4 CNOT8
HDGF SREBF1 RRM2 PDPK1 SOAT1 MMP23A HS3ST1 MSMB IP6K2 MUC5B MEG3 CARM1 HSPB2 HDAC1 EYA4 ASAP1 FGF13 BTG1 TIMM17A CTTN STC2 TSLP SYT1 UGT2B28 CCN1
RGS10 IL22RA2 POU5F1 TAC1 H19 RFX1 NNT-AS1 GDF2 IFNA13 SLC52A1 MLST8 DACH1 E2F1 PPARA DES FSCN1 MEPE BTG2 TGFB1I1 CCND2 EML4 PLK1 PRMT6 SOD2 CTNNA2
TINCR NCOR2 MUTYH SPI1 MMP10 MIR1914 NRAS CORO1C KCNH1 GOLGA2 CAT TNF SMR3B DNAJB4 TBX2 RABEP1 GPR166P MAP3K8 CASP8 SRRM2 FHL2 NF2 LAT SPDEF MYSM1
TAPBP CCN2 AIM2 MAPK8 KLF4 PTK2 ADGRF5 HOTAIR DNMT3B MIR96 EFEMP2 ID1 SMURF1 CTHRC1 MUC2 MAPK3 MIR9-3 KDR CCR2 P2RX2 IL23A REST STING1 ONECUT1 CDC27
PLAG1 TYMP S100A4 PEBP4 ECRG4 AMPD1 CBX5 CP MAGT1 SNAI2 SEMA3B ANXA5 TACC2 STAB1 FLNA FOLH1 WNT3A SIN3B MIR4299 CREBBP CSF2 MIR146A HRK CXXC4 BST1
NEDD9 MUC1 PRKAA2 CCND3 VEGFC AKT3 EXOC7 RTEL1 SPOCK1 ARRB1 NAT2 MIR183 PFN1 CD69 THBD MAL STC1 PDZK1IP1 TGFB3 CDC42 P2RY2 EDN1 GJB6 GPRC6A ANXA7
TNFSF13 METTL13 IGHV1-12 HLTF PRAME SCGB2A2 GNAQ CCR5 PRF1 GPER1 SLC22A3 TSC1 RARA HSP90AA1 HP1BP3 TMPRSS2 SDCBP CHMP1A FGFR4 SOX9 GPX2 MMP3 MRGPRX3 TRAF4 PRKCB
IGF1 CRNDE UQCRFS1 MYBL2 KDM4A KCNA3 STAT3 RHOA LHX2 TNFSF10 SIAH2 PRL MIR30C1 CD226 RNASE1 EGLN1 SEMA3F SULF2 RIPK1 JAG1 ZHX2 SOX4 LATS2 XRCC5 MT1DP
CREB1 CA12 RASL11B SST ZNRD2 SPP1 LGALS7B ENG MRPL28 HDAC8 ZEB2 FRA16D DECR1 COL18A1 KISS1 PEA15 FLT1 BCL10 PCDH10 SOCS6 MIR27B ENPP2 CTSD EZH2 CMA1
GDF15 GPC1 CD82 HSP90B1 FOXA1 BPTF HOXD10 COPS6 CRIPTO FGF3 CASP9 CEACAM7 TFPI2 CDC20 MIR200C ANO1 INSR PAK1 CHEK1 CTNNAL1 HSPD1 DKK3 CCNE1 MIR340 PWAR4
MIRLET7B GSTP1 PTPRZ1 KLK10 AZU1 IL2 CCN3 E2F3 MYCN SLC7A5 CDH1 PDCD10 TGFBR2 AKR1B10 FJX1 POLDIP2 CCL20 ADAMTS3 JTB ST6GAL1 KLF6 FASLG EBAG9 CXCL17 ARL6IP5
DNM2 EIF4G1 GRHL2 MOS MIR486-1 ETV1 NTSR1 ITGB3 SLIT2 TERT MCAM CBLL2 MIR215 CDK4 KDM5A UCA1 PVT1 ARHGEF1 MIR425 SEMA3E EXT1 FASN PDS5A GREB1 CD274
MTA2 LIMA1 DVL1 CSF3 LIF MCAT TNFRSF12A POMC MIR144 COPS5 NSD1 PTPRG VTN HDAC9 AGO2 NHERF1 KMT2D S100A16 PRKDC CRK MSH3 HSF1 BMP3 MME NUPR1
PDLIM4 YAP1 MIR30C2 CD99 ADORA3 MEF2D INTS2 PPM1D GRAP2 TGFA CTSS NDRG2 DPP4 PLK4 CAMKK2 FMR1 CYLD IKBKB TNFRSF6B BCAR1 HSPA5 PAWR NR0B2 MSH6 NLRX1
CIP2A SUB1 IQGAP3 NR2C2 KDM1A KLK1 OLA1 RAC3 ZNF350 MIR31 PCDH8 NDRG1 KLLN PC AMOTL1 SCD ANPEP CDCP1 HRH4 IRF2 ZEB1-AS1 UBD IFNGR1 TRIP6 SIRT7
NES KLK3 NOTCH2 VWF CHCHD4 KDM5B ASPM MIR541 MAP1LC3B MYO18A CDK5 ROR1 SULT1E1 WWTR1
